Liver calculus
Homo sapiens, DisGeNET, all sources

UMLS: C0574143
Class: Disease or Syndrome

Score below 0.1, mostly text-mined (45):
MUC5AC, MUC2, CDKN2A, AFP, ADGRE5, CDX2, CFTR, CRK, MAPK14, DEFB1, DEFB4A, DMBT1, EGFR, EZH2, GUSB, KRAS, MUC3A, MUC6, NGF, NGFR, PRKCA, PRKCB, MAPK1, TEP1, TFF1,
TGFB2, TGFB3, TLR4, AIMP2, BECN1, GRAP2, AHSA1, SIRT1, RNF19A, POLDIP2, CD274, ADGRE2, MUC3B, ZC3H12A, CD276, PRRT2, MUC17, MIR200A, MUC5B, DEFB4B
